Organism: Homo sapiens
Source: Enrichr library DepMap WG CRISPR Screens Sanger CellLines 2019
Set type: genes whose CRISPR knockout reduces the fitness of a cancer cell line
Resource: https://depmap.org/

Genes (125):
- NOMO1 (NODAL modulator 1)
- RPL26L1 (ribosomal protein L26 like 1)
- TSEN2 (tRNA splicing endonuclease subunit 2)
- TYMS (thymidylate synthetase)
- OSBP (oxysterol binding protein)
- ETFRF1 (electron transfer flavoprotein regulatory factor 1)
- GRAP (GRB2 related adaptor protein)
- PHOX2B (paired like homeobox 2B)
- PLEKHM1 (pleckstrin homology and RUN domain containing M1)
- ELOF1 (elongation factor 1)
- SYT15 (synaptotagmin 15)
- GPX4 (glutathione peroxidase 4)
- FAM25A (family with sequence similarity 25 member A)
- WDR55 (WD repeat domain 55)
- RTEL1 (regulator of telomere elongation helicase 1)
- KRT86 (keratin 86)
- DEFB103A (defensin beta 103A)
- FBLIM1 (filamin binding LIM protein 1)
- NXT1 (nuclear transport factor 2 like export factor 1)
- LAGE3 (L antigen family member 3)
- GOLGA6B (golgin A6 family member B)
- VRK1 (VRK serine/threonine kinase 1)
- VOPP1 (VOPP1 WW domain binding protein)
- CST4 (cystatin S)
- MRPL17 (mitochondrial ribosomal protein L17)
- SUMO2 (small ubiquitin like modifier 2)
- IL9R (interleukin 9 receptor)
- TUBE1 (tubulin epsilon 1)
- CDS2 (CDP-diacylglycerol synthase 2)
- HAND2 (heart and neural crest derivatives expressed 2)
- RNF103-CHMP3 (RNF103-CHMP3 readthrough)
- MAD2L1BP (MAD2L1 binding protein)
- UBE3D (ubiquitin protein ligase E3D)
- CA5A (carbonic anhydrase 5A)
- TYRO3 (TYRO3 protein tyrosine kinase)
- GNB1L (G protein subunit beta 1 like)
- HDAC2 (histone deacetylase 2)
- IGF1R (insulin like growth factor 1 receptor)
- VCX2 (variable charge X-linked 2)
- THG1L (tRNA-histidine guanylyltransferase 1 like)
- PDCD6IP (programmed cell death 6 interacting protein)
- DEFB103B (defensin beta 103B)
- CDK6 (cyclin dependent kinase 6)
- ISL1 (ISL LIM homeobox 1)
- F8A3 (coagulation factor VIII associated 3)
- EIF4G2 (eukaryotic translation initiation factor 4 gamma 2)
- DHX33 (DEAH-box helicase 33)
- PLA2G4B (phospholipase A2 group IVB)
- PRAMEF11 (PRAME family member 11)
- XRCC3 (X-ray repair cross complementing 3)
- VCF2 (VCP nuclear cofactor family member 2)
- PHOX2A (paired like homeobox 2A)
- UROD (uroporphyrinogen decarboxylase)
- RLIM (ring finger protein, LIM domain interacting)
- CDIN1 (CDAN1 interacting nuclease 1)
- PNKP (polynucleotide kinase 3'-phosphatase)
- CYCS (cytochrome c, somatic)
- WBP1 (WW domain binding protein 1)
- KNTC1 (kinetochore associated 1)
- CTAG1B (cancer/testis antigen 1B)
- TTC4 (tetratricopeptide repeat domain 4)
- VCX (variable charge X-linked)
- CIT (citron rho-interacting serine/threonine kinase)
- SSX3 (SSX family member 3)
- RSPH10B2 (radial spoke head 10 homolog B2)
- ASCL1 (achaete-scute family bHLH transcription factor 1)
- NDUFAF8 (NADH:ubiquinone oxidoreductase complex assembly factor 8)
- PTMS (parathymosin)
- HSPD1 (heat shock protein family D (Hsp60) member 1)
- ELP6 (elongator acetyltransferase complex subunit 6)
- NHLRC2 (NHL repeat containing 2)
- EAPP (E2F associated phosphoprotein)
- NDUFA11 (NADH:ubiquinone oxidoreductase subunit A11)
- SLC25A5 (solute carrier family 25 member 5)
- ATF4 (activating transcription factor 4)
- SUZ12 (SUZ12 polycomb repressive complex 2 subunit)
- PDCD2 (programmed cell death 2)
- OTUD5 (OTU deubiquitinase 5)
- FNTB (farnesyltransferase, CAAX box, subunit beta)
- DCTN4 (dynactin subunit 4)
- IFNA1 (interferon alpha 1)
- COXFA4 (cytochrome c oxidase associated subunit FA4)
- PSTK (phosphoseryl-tRNA kinase)
- LCE3D (late cornified envelope 3D)
- NAIP (NLR family apoptosis inhibitory protein)
- KRTAP9-6 (keratin associated protein 9-6)
- ORC5 (origin recognition complex subunit 5)
- CIAO2A (cytosolic iron-sulfur assembly component 2A)
- SRPK1 (SRSF protein kinase 1)
- ZNF706 (zinc finger protein 706)
- KRABD4 (KRAB domain containing 4)
- EEFSEC (eukaryotic elongation factor, selenocysteine-tRNA specific)
- GABARAP (GABA type A receptor-associated protein)
- SLC25A38 (solute carrier family 25 member 38)
- FXN (frataxin)
- PPCS (phosphopantothenoylcysteine synthetase)
- CFL1 (cofilin 1)
- PPM1D (protein phosphatase, Mg2+/Mn2+ dependent 1D)
- SOD2 (superoxide dismutase 2)
- ZNF705D (zinc finger protein 705D)
- PRB4 (proline rich protein BstNI subfamily 4)
- OIP5 (Opa interacting protein 5)
- USP7 (ubiquitin specific peptidase 7)
- MMS19 (MMS19 cytosolic iron-sulfur assembly component)
- ACTR1A (actin related protein 1A)
- PRP4K (pre-mRNA processing factor kinase PRP4K)
- TFAP2B (transcription factor AP-2 beta)
- POT1 (protection of telomeres 1)
- IRS2 (insulin receptor substrate 2)
- H2AZ1 (H2A.Z variant histone 1)
- CLEC18B (C-type lectin domain family 18 member B)
- CEP192 (centrosomal protein 192)
- MYCN (MYCN proto-oncogene, bHLH transcription factor)
- EIF3H (eukaryotic translation initiation factor 3 subunit H)
- LIAS (lipoic acid synthetase)
- ATL2 (atlastin GTPase 2)
- SEPSECS (Sep (O-phosphoserine) tRNA:Sec (selenocysteine) tRNA synthase)
- MRGBP (MRG domain binding protein)
- EXOC1 (exocyst complex component 1)
- ABRAXAS1 (abraxas 1, BRCA1 A complex subunit)
- NOP9 (NOP9 nucleolar protein)
- MSTO1 (misato mitochondrial distribution and morphology regulator 1)
- ACO2 (aconitase 2)
- FECH (ferrochelatase)
- VHL (von Hippel-Lindau tumor suppressor)

Gene set: SJNB-10
